# 16597596-TableS3-4

Organism: Homo sapiens
Source: Enrichr library GeneSigDB
Set type: gene signatures transcribed from tables of published papers
Resource: https://pubmed.ncbi.nlm.nih.gov/22110038/

Genes (49):
- AFF1 (ALF transcription elongation factor 1)
- GTF2H1 (general transcription factor IIH subunit 1)
- PTPRCAP (protein tyrosine phosphatase receptor type C associated protein)
- AC084031.1
- RUNX1T1 (RUNX1 partner transcriptional co-repressor 1)
- RP11-401M16.7
- HOXB2 (homeobox B2)
- PARP1 (poly(ADP-ribose) polymerase 1)
- HPGD (15-hydroxyprostaglandin dehydrogenase)
- HPGDS (hematopoietic prostaglandin D synthase)
- CPOX (coproporphyrinogen oxidase)
- ACYP1 (acylphosphatase 1)
- DNAJC9 (DnaJ heat shock protein family (Hsp40) member C9)
- STMN1 (stathmin 1)
- RSRC2 (arginine and serine rich coiled-coil 2)
- EXOSC8 (exosome component 8)
- SPEN (spen family transcriptional repressor)
- NASP (nuclear autoantigenic sperm protein)
- PCNA (proliferating cell nuclear antigen)
- RPP40 (ribonuclease P/MRP subunit p40)
- ELF2 (E74 like ETS transcription factor 2)
- SNU13 (small nuclear ribonucleoprotein 13)
- PUM1 (pumilio RNA binding family member 1)
- RP11-368J21.1
- RHAG (Rh associated glycoprotein)
- RYBP (RING1 and YY1 binding protein)
- GSTM5 (glutathione S-transferase mu 5)
- PPP1CA (protein phosphatase 1 catalytic subunit alpha)
- CDK4 (cyclin dependent kinase 4)
- ODC1 (ornithine decarboxylase 1)
- CRLF3 (cytokine receptor like factor 3)
- SERINC1 (serine incorporator 1)
- USP12 (ubiquitin specific peptidase 12)
- UNG (uracil DNA glycosylase)
- CCT5 (chaperonin containing TCP1 subunit 5)
- FARSA (phenylalanyl-tRNA synthetase subunit alpha)
- PPM1A (protein phosphatase, Mg2+/Mn2+ dependent 1A)
- CCL23 (C-C motif chemokine ligand 23)
- SERPINB6 (serpin family B member 6)
- NME1 (NME/NM23 nucleoside diphosphate kinase 1)
- SEPHS1 (selenophosphate synthetase 1)
- RPL28 (ribosomal protein L28)
- LEPROT (leptin receptor overlapping transcript)
- HOXA9 (homeobox A9)
- E2F3 (E2F transcription factor 3)
- RRP1B (ribosomal RNA processing 1B)
- PNN (pinin, desmosome associated protein)
- PBX3 (PBX homeobox 3)
- CD34 (CD34 molecule)

Study: PMID:16597596
